Organism: Homo sapiens
Source: ChEA3 tissue library, all tissues
Content: genes co-expressed with the factor in samples of this tissue

Co-expressed genes (300):
RAD23B, IPO7, PTPN11, FAM120A, UBE3C, ZDHHC5, BLTP2, EIF4G1, TRIP12, FAM168B, HDGF, HDLBP, PRPF8, LRRC59, UBP1, TRAPPC10, ESYT2, HNRNPUL1, UBQLN1, SUPT6H, HUWE1, CANX, GANAB, ZC3H11A, RNF169,
UHMK1, SEC61A1, BRPF1, NFE2L1, LARP1, NOP9, ETF1, TM9SF3, CLTC, ANKRD52, PRRC2A, MYOF, EIF3B, ZNF664, NUP98, SZRD1, NUP153, ARHGAP35, KPNB1, MPRIP, BPNT2, SLK, HNRNPL, ARFGEF2, INCENP,
ATP2A2, GNB1, PKM, ACTR2, ANLN, WNK1, MLEC, GPR107, SLC7A1, XPOT, KIF5B, OSBP, KDM5C, HNRNPUL2, CNOT1, PURB, SNX12, ACTN4, PPTC7, MKI67, AP2B1, AFF4, MYH9, TASOR2, ADIPOR2,
CEP55, CAST, UBTF, YBX1, U2AF2, TEAD1, EFR3A, KHSRP, ILRUN, UPF1, SP1, DYNC1H1, ATXN1L, GCN1, STRN, PRPF19, UBR4, MAPKAP1, SLC39A7, TFDP1, NUP205, MTPN, LMNB2, RALGAPB, EIF4B,
SETD7, PTP4A2, PICALM, EIF3A, MED13L, ISY1-RAB43, SEC16A, LASP1, KTN1, ATP11B, EIF4H, SSRP1, PATL1, ITGB1, KDM3B, SF1, FLII, MFN2, TAF15, GNG12, USP24, ATXN7L3, PTBP3, TPM4, KIF1C,
AHCTF1, ECPAS, KDM2A, SMG5, MTOR, CPSF7, DDX42, ATP13A3, CALR, TAOK2, RAB35, PANK3, RNF139, POM121, TRIO, ICE1, BAG6, UGGT1, ZDHHC20, NUFIP2, ASXL1, NIBAN2, WDR82, HNRNPU, MAFG,
PDS5A, STT3B, ERBIN, DIAPH1, CAPN2, TLN1, SRRM2, NACC1, ARHGAP11A, CDC42BPB, DHX9, TOPBP1, PRKDC, PPP3R1, ARCN1, SMCR8, KIF13A, AKT1, TGOLN2, TWF1, CMTR1, SENP3, PIP5K1A, TXNRD1, WDR26,
GATAD2A, PI4K2B, WDR1, TATDN2, TCF20, CAPRIN1, PALM2AKAP2, POFUT1, STK24, MEF2D, MAPKAPK2, PABPC4, CENPB, TRRAP, LRPPRC, APH1A, NAA50, TACC1, ABL1, PPP6R1, NDST1, DLST, LMNB1, UBE2Z, INPPL1,
NSD2, RAD21, NPLOC4, PDCD6IP, AHNAK, DDX21, HECTD1, MYO1C, IRAK1, CKAP5, RCOR1, ACIN1, KLF13, ITPRID2, XPO1, ZC3H7B, FUBP3, CHD4, MED13, ADAM9, HMGXB3, CERS2, RPS6KA4, CLUH, SEPTIN9,
KHNYN, ATXN2L, HTT, ABCC1, ARHGEF12, ATAD2, MICAL2, TRAM2, USP7, NOP14, HYOU1, EEF2, FLNA, SURF4, HNRNPA3, ERGIC1, NOMO1, FRMD6, AFTPH, PTBP1, ITPR3, SPTBN1, CAPNS1, MAPK1, SMAD3,
MTA2, PIEZO1, FAM91A1, TMEM131, TNPO1, NOTCH2, TPX2, GSPT1, HIRA, CTNNA1, CCAR2, KIRREL1, CDC50A, TCF19, FLNB, RACGAP1, OXSR1, MBD2, GBF1, ANO6, MGAT4B, AP3D1, GALNT2, UBE2E1, SMC4,
SFPQ, CLIC4, DHX38, NSUN2, CHPF2, ADAR, ASPH, DDB1, CHD3, MTDH, SUPT5H, KIFC1, DIDO1, SMG7, HEATR1, OSBPL3, ARHGEF2, EHBP1L1, CCDC47, LAMP1, TBC1D2B, OPA1, YKT6, PRKACA, SNRNP200

Transcription factor: ZFP91 (ZFP91 zinc finger protein, atypical E3 ubiquitin ligase)
